# dilated cardiomyopathy 1D

Organism: Xenopus laevis
Source: Alliance of Genome Resources disease annotations
Evidence codes: IEA electronic annotation

A dilated cardiomyopathy that has material basis in mutation in the TNNT2 gene on chromosome 1q32.

Associated genes (1):
- tnnt2.L (troponin T2, cardiac type L homeolog): implicated via orthology, IEA based on TNNT2 (Hsa)

Identifier: DOID:0110426
Synonyms: CMD1D
Parent terms: is a autosomal dominant disease; is a dilated cardiomyopathy
